Organism: Homo sapiens
Source: Probes & Drugs

Targets (4):
- KCNH2 (potassium voltage-gated channel subfamily H member 2): biochemical pActivity 5.23
- SLC6A2 (solute carrier family 6 member 2): cellular pActivity 7.51
- SLC6A3 (solute carrier family 6 member 3): cellular pActivity 5.71
- SLC6A4 (solute carrier family 6 member 4): cellular pActivity 7.7

Compound: PD089410
